GO term: negative regulation of cellular response to hepatocyte growth factor stimulus
Species: Homo sapiens
Database: Gene Ontology annotations
Description: Any process that stops, prevents or reduces the frequency, rate or extent of cellular response to hepatocyte growth factor stimulus.
Identifier: GO:2001113
Synonyms: negative regulation of cellular response to HGF stimulus
Parent terms: is a negative regulation of cellular response to growth factor stimulus; is a regulation of cellular response to hepatocyte growth factor stimulus
Regulates: negatively regulates cellular response to hepatocyte growth factor stimulus
Aspect: biological process
Evidence codes: IDA direct assay

Genes annotated directly (1):
- ADAMTS12 (ADAM metallopeptidase with thrombospondin type 1 motif 12): involved in, IDA PMID:17895370
